GO term: GMP salvage
Species: Homo sapiens
Database: Gene Ontology annotations
Description: Any process which produces guanosine monophosphate from derivatives of it, without de novo synthesis.
Identifier: GO:0032263
Parent terms: is a GMP biosynthetic process; is a purine ribonucleotide salvage
Aspect: biological process
Evidence codes: IBA biological aspect of ancestor; IDA direct assay; IEA electronic annotation

Genes annotated directly (6):
- ADK (adenosine kinase): involved in, IEA
- APRT (adenine phosphoribosyltransferase): involved in, IEA
- AMPD1 (adenosine monophosphate deaminase 1): acts upstream of or within, IDA PMID:29079593 | involved in, IDA PMID:29079593
- ADA (adenosine deaminase): involved in, IEA
- HPRT1 (hypoxanthine phosphoribosyltransferase 1): acts upstream of or within, IDA PMID:4208686 | involved in, IDA PMID:4208686; IBA
- AMPD2 (adenosine monophosphate deaminase 2): acts upstream of or within, IDA PMID:29079593
